GO term: regulation of T cell receptor signaling pathway
Species: Canis lupus familiaris
Database: Gene Ontology annotations
Description: Any process that modulates the frequency, rate or extent of signaling pathways initiated by the cross-linking of an antigen receptor on a T cell.
Identifier: GO:0050856
Synonyms: regulation of T lymphocyte receptor signaling pathway; regulation of T lymphocyte receptor signalling pathway; regulation of T-cell receptor signaling pathway; regulation of T-cell receptor signalling pathway; regulation of T-lymphocyte receptor signaling pathway; regulation of T-lymphocyte receptor signalling pathway
Parent terms: is a regulation of antigen receptor-mediated signaling pathway
Regulates: regulates T cell receptor signaling pathway
Child terms with annotated genes: negative regulation of T cell receptor signaling pathway (18); positive regulation of T cell receptor signaling pathway (12)
Aspect: biological process
Evidence codes: IEA electronic annotation

Genes annotated directly (2):
- PTPRC (protein tyrosine phosphatase receptor type C): involved in, IEA
- RC3H1 (ring finger and CCCH-type domains 1): involved in, IEA

Further genes annotated to more specific terms (30):
BCL10, CARD11, CBL, CCR7, CD28, CD86, CSK, DUSP22, DUSP3, EZR, FGL1, GBP1, IKBKG, LAG3, NCK1, NECTIN2, PDCD1LG2, PHPT1, PRKD2, PRNP, PTPRJ, PVR, PVRIG, RAB29, SH2D1A,
SLA2, TESPA1, THY1, TRAT1, UBASH3A
